Organism: Xenopus tropicalis
Source: Gene Ontology annotations
Aspect: cellular component
Evidence codes: IBA biological aspect of ancestor; IEA electronic annotation; ISS sequence or structural similarity

Genes annotated directly (3):
- rtn2 (reticulon 2): located in, ISS
- prph (peripherin): located in, IEA
- sync: located in, IEA

Genes annotated directly: located in, IEA | is active in, IBA (8):
des, des.2, ina, neff1, nefl, nefm, synm, vim

Genes annotated directly: is active in, IBA (4):
- bfsp1
- bfsp2
- hes5.3 (hes family bHLH transcription factor 5, gene 3)
- nes (nestin)

Genes annotated directly: colocalizes with, IBA (6):
- dst (dystonin)
- evpl (envoplakin)
- LOC100495047 (microtubule-actin cross-linking factor 1)
- macf1 (microtubule actin crosslinking factor 1)
- plec (plectin)
- ppl (periplakin)

Further genes annotated to more specific terms (48):
krt53, krt54, krt24, krt9.2, krt61, LOC105946148, nefh, krt12.4, krt12.3, krt15.2, krt59, krt78.9, ouro1, krt15, krt55, krt9, krt8, krt78.3, krt8.2, krt78.2, krt20, krt78.7, LOC116407951, sack1h, eppk1,
krt78, krt57, krt50, tchp, krt12.2, krt12.5, krt7, krt70, krt18, narf, krt12, krt56, krt78.6, krt23, krt34, krt17, krt80, LOC105945215, krt78.8, krt78.5, krt78.4, krt62, krt6b

GO term: intermediate filament
A cytoskeletal structure that forms a distinct elongated structure, characteristically 10 nm in diameter, that occurs in the cytoplasm of eukaryotic cells. Intermediate filaments form a fibrous system, composed of chemically heterogeneous subunits and involved in mechanically integrating the various components of the cytoplasmic space. Intermediate filaments may be divided into five chemically distinct classes: Type I, acidic keratins; Type II, basic keratins; Type III, including desmin, vimentin and others; Type IV, neurofilaments and related filaments; and Type V, lamins.
Identifier: GO:0005882
Parent terms: is a polymeric cytoskeletal fiber; part of intermediate filament cytoskeleton
Child terms with annotated genes: lamin filament (1); neurofilament (1); keratin filament (46); type III intermediate filament (1)
